# regulation of presynaptic cytosolic calcium ion concentration (GO:0099509)

Organism: Mus musculus
Source: miEAA, GO Annotations indirect mature

microRNAs (67):
mmu-miR-295-3p, mmu-miR-1195, mmu-miR-302d-3p, mmu-miR-3087-3p, mmu-miR-3470a, mmu-miR-290a-5p, mmu-miR-665-3p, mmu-miR-301b-3p, mmu-miR-878-5p, mmu-miR-320-3p, mmu-miR-129-1-3p, mmu-miR-3089-5p, mmu-miR-674-5p, mmu-miR-425-5p, mmu-miR-466f-3p, mmu-miR-291a-3p, mmu-miR-804, mmu-miR-10a-5p, mmu-miR-30e-5p, mmu-miR-129-2-3p, mmu-miR-340-5p, mmu-miR-466i-3p, mmu-miR-15a-5p, mmu-miR-541-5p, mmu-miR-339-5p,
mmu-miR-5125, mmu-miR-669f-3p, mmu-miR-362-5p, mmu-miR-496a-3p, mmu-miR-5127, mmu-miR-181a-5p, mmu-miR-302b-3p, mmu-miR-3064-5p, mmu-miR-200a-3p, mmu-miR-3085-3p, mmu-miR-294-3p, mmu-miR-7b-5p, mmu-miR-141-3p, mmu-miR-495-3p, mmu-miR-3110-5p, mmu-miR-292a-5p, mmu-miR-26a-5p, mmu-miR-362-3p, mmu-miR-150-5p, mmu-miR-466m-3p, mmu-miR-344e-3p, mmu-miR-1192, mmu-miR-136-5p, mmu-miR-466o-3p, mmu-miR-344d-3p,
mmu-miR-9-5p, mmu-miR-105, mmu-miR-19b-3p, mmu-miR-302a-3p, mmu-miR-3065-5p, mmu-miR-743a-3p, mmu-miR-3572-3p, mmu-miR-10b-5p, mmu-miR-297a-5p, mmu-miR-5119, mmu-miR-410-3p, mmu-miR-758-3p, mmu-miR-329-3p, mmu-miR-743b-3p, mmu-miR-467f, mmu-miR-3473d, mmu-let-7b-5p
